GO term: rescue of stalled cytosolic ribosome
Species: Canis lupus familiaris
Database: Gene Ontology annotations
Description: A process of cytosolic translational elongation that takes place when a cytosolic ribosome has stalled during translation, and results in freeing the ribosome from the stalled translation complex.
Identifier: GO:0072344
Parent terms: is a cytoplasmic translational elongation; is a ribosome disassembly
Child terms with annotated genes: CAT tailing (1); protein-RNA covalent cross-linking repair (3); rescue of stalled mitochondrial ribosome (3)
Aspect: biological process
Evidence codes: IBA biological aspect of ancestor; IEA electronic annotation

Genes annotated directly (1):
- ZNF598 (zinc finger protein 598, E3 ubiquitin ligase): involved in, IEA; IBA

Genes annotated directly: involved in, IEA (16):
RNF14, TRNT1, ELAC1, UFSP2, ASCC3, GCN1, KLHDC10, ASCC2, SKIC3, DDRGK1, CDK5RAP3, USP10, PTRH1, TRIP4, ANKZF1, TCF25

Genes annotated directly: involved in, IBA; IEA (4):
- LTN1 (listerin E3 ubiquitin protein ligase 1)
- NEMF (nuclear export mediator factor)
- RNF25 (ring finger protein 25)
- SAYSD1 (SAYSVFN motif domain containing 1)

Further genes annotated to more specific terms (3):
- MTRFR (mitochondrial translation release factor in rescue)
- MTRES1 (mitochondrial transcription rescue factor 1)
- MRPL58 (mitochondrial ribosomal protein L58)
